Organism: Rattus norvegicus
Source: Gene Ontology annotations
Aspect: cellular component
Evidence codes: ISO sequence orthology

Genes annotated directly (1):
- Vamp1 (vesicle-associated membrane protein 1): located in, ISO

GO term: specific granule membrane
The lipid bilayer surrounding a specific granule, a granule with a membranous, tubular internal structure, found primarily in mature neutrophil cells. Most are released into the extracellular fluid. Specific granules contain lactoferrin, lysozyme, vitamin B12 binding protein and elastase.
Identifier: GO:0035579
Synonyms: secondary granule membrane
Parent terms: is a secretory granule membrane; part of specific granule
